# Bipotent glial progenitor cell, Brain

Organism: Mus musculus
Source: CellMarker 2.0
Tissue: Brain
Condition: normal

Marker genes (1):
- ACSA-2: experiment (PMID 28317180)

Papers: Anti-ACSA-2 defines a novel monoclonal antibody for prospective isolation of living neonatal and adult astrocytes. Glia 2017 (PMID 28317180)
